GRK1 (G protein-coupled receptor kinase 1)
Homo sapiens, KEA3, PhosphoSitePlus 2021 library

Content: substrates from PhosphoSitePlus

Substrates (2):
FFAR4 OPRK1
